Organism: Homo sapiens
Source: Gene Ontology annotations
Aspect: biological process
Evidence codes: IEA electronic annotation; ISS sequence or structural similarity; NAS non-traceable author statement; TAS traceable author statement

Genes annotated directly (6):
- ASCL1 (achaete-scute family bHLH transcription factor 1): involved in, NAS PMID:10903890
- NF1 (neurofibromin 1): involved in, ISS
- EDNRA (endothelin receptor type A): involved in, IEA
- GATA3 (GATA binding protein 3): involved in, ISS
- TFAP2B (transcription factor AP-2 beta): involved in, ISS
- SEMA3A (semaphorin 3A): involved in, TAS PMID:19909241

Genes annotated directly: involved in, ISS; IEA (5):
- GDNF (glial cell derived neurotrophic factor)
- NTRK1 (neurotrophic receptor tyrosine kinase 1)
- PHOX2B (paired like homeobox 2B)
- SOX11 (SRY-box transcription factor 11)
- SOX4 (SRY-box transcription factor 4)

Further genes annotated to more specific terms (6):
CTNNB1 FZD3 INSM1 NRP1 NRP2 SEMA3F

GO term: sympathetic nervous system development
The process whose specific outcome is the progression of the sympathetic nervous system over time, from its formation to the mature structure. The sympathetic nervous system is one of the two divisions of the vertebrate autonomic nervous system (the other being the parasympathetic nervous system). The sympathetic preganglionic neurons have their cell bodies in the thoracic and lumbar regions of the spinal cord and connect to the paravertebral chain of sympathetic ganglia. Innervate heart and blood vessels, sweat glands, viscera and the adrenal medulla. Most sympathetic neurons, but not all, use noradrenaline as a post-ganglionic neurotransmitter.
Identifier: GO:0048485
Parent terms: is a system development; is a animal gross anatomical part developmental process; part of autonomic nervous system development
Child terms with annotated genes: sympathetic ganglion development (9)
